Organism: Homo sapiens
Source: Enrichr library Rummagene transcription factors
Set type: gene sets mined from supplementary tables of open-access papers
Resource: https://rummagene.com/

Genes (286):
DNMT3A, IL16, PCOLCE2, CLDN19, ABHD12, LRP1, TMEM164, TM4SF1, SLCO3A1, PPP1R16B, ASAP2, ACSBG1, CCDC167, PADI1, MDN1, PES1, SMOC1, RPIA, SCAP, TFCP2L1, NOL4L, KIAA1614, STK25, IFNA1, S100A8,
DCPS, IL21R, ERCC6L2, TOGARAM2, SH3PXD2A, CDCP2, ATP2B4, IQSEC3, AK4P3, CCR6, DCTD, NFAM1, TM4SF4, GPT2, IFNA10, MCRS1, PPP2R5C, IFNA21, S100A6, LPP, DGCR2, FBRSL1, IFNA7, HAL, RTN4R,
HADH, BOC, FAM110A, BIN1, MSN, MGARP, MED12L, NPAS2, ITPRIP, GLIS3, NLRC3, SLC6A9, AP3S2, MX2, PSTPIP1, FANCC, IBTK, RHBDF2, MX1, ITPK1, VPS35, NTM, KCNQ1, DHX36, SLC12A3,
CTIF, ITGAE, ZNF618, NYNRIN, HECW1, IFNA13, EFHD2, GLG1, ANK3, PBX1, OLFML2B, SEC11C, EPAS1, TSPAN14, RAB31, PRMT7, DIS3L2, KIF6, PDIA5, TBC1D22A, NFATC2, CSF2, NCAM2, SRGAP3, ABTB2,
LGALS12, PSEN2, ASCL4, PPP1R1B, RMI2, RBM19, VIPR1, PANK4, NAPG, TNS1, CPVL, ANKRD23, RAB9A, PMS1, SLC38A12, IFNA14, GABBR2, SOX6, LRRC47, PYCR2, SERPINA1, DNAH11, FYN, ITGB3, RXRA,
IFNA8, SLC25A13, CTR9, BLNK, GLRX3, TNN, MBP, RAB3GAP2, PI4KA, DEF8, ADGRG1, KRABD3, IFNA16, ATXN2, GALNT2, PRR5, BRF1, RSU1, SLC35B4, TJAP1, LIPC, SMOC2, BRD1, PRKCA, PLB1,
IFNA2, GTF3C5, CUX1, ADAMTS14, EHD4, SYNDIG1, NTRK3, GAB3, ATXN7, DENND11, ZNF532, MORC1, GREB1, KDM4C, AGPAT4, CTNNBL1, CRTAP, IFNA6, VAC14, RASGRF1, HIC2, DNM1, TMEM41A, KRT79, XYLT1,
NLRC5, KIF13A, SPON1, CACNA1E, LITAF, KCNN3, ANKS1B, ABCG1, GPR62, SAP30BP, ADAM12, TREM2, STXBP6, CACNA2D3, CAMKK1, CDC42BPB, SETBP1, PPFIBP2, STK32C, RNF144A, TTC21A, KCNMA1, PYROXD1, MPRIP, IFNA4,
LGALS9, CLTA, ADAM8, TAB2, KRT80, DLGAP4, EGF, ABCC6, CDKAL1, SERPINB3, FAM219A, DNAI1, GABRB3, LRRC4C, OTUD5, IFFO1, CXCL13, SCYL3, ABCC2, CD82, ECE1, SLPI, IFNA17, LGALS9B, ATP8A1,
UBASH3A, NFATC1, FHIT, POLD2, EPS8L3, GRID1, CHN2, B4GALNT3, FXR1, PAX8, OLFML1, CUBN, RAB27B, NECTIN1, IFFO2, LGALS9C, WDFY4, KIAA0408, ZNF710, RIMS3, CCDC6, CD9, LRP8, FRMD3, RASGRP3,
NEDD9, SH3TC2, STX3, RALGAPA2, SLC37A2, HOXB3, MYO1D, IFNA5, MAD1L1, SLC39A11, SLCO4A1, GAS7, PRKAG2, KANK1, SHB, TMPRSS3, EIPR1, FMN1, CCL1, SERPINB4, WDR25, PRRC2B, AGBL4, DAAM1, PAPLN,
MINK1, AK4, OTUD3, DVL3, SELENBP1, AGBL1, EPHB4, S100A16, BRI3, CRY2, NRXN2

Gene set: PMC5474565-onc2016488x2.xlsx-Table S4 MLL Target Genes-MV4-11 MLL Wt Target Genes KMT2A
Study: PMC5474565
